fragmented
Homo sapiens, Harmonizome dataset GeneRIF Biological Term Annotations

Set type: biological term
Association: gene-biological term associations from literature-supported statements describing functions of genes
Measurement: association by literature curation

Genes (19):
- CDKN1B (cyclin dependent kinase inhibitor 1B)
- ELN (elastin)
- FAS (Fas cell surface death receptor)
- TMEM70 (transmembrane protein 70)
- IGFBP3 (insulin like growth factor binding protein 3)
- TTR (transthyretin)
- CMA1 (chymase 1)
- IFNG (interferon gamma)
- HTT (huntingtin)
- DAP3 (death associated protein 3)
- AIFM1 (apoptosis inducing factor mitochondria associated 1)
- KRT7 (keratin 7)
- MFN2 (mitofusin 2)
- TP53 (tumor protein p53)
- KRAS (KRas proto-oncogene, GTPase)
- MKI67 (marker of proliferation Ki-67)
- BDNF (brain derived neurotrophic factor)
- SPP1 (secreted phosphoprotein 1)
- DEFB4A (defensin beta 4A)
